Organism: Homo sapiens
Source: Gene Ontology annotations
Aspect: biological process
Evidence codes: IBA biological aspect of ancestor; IEA electronic annotation

Genes annotated directly (4):
- ARHGEF9 (Cdc42 guanine nucleotide exchange factor 9): involved in, IBA
- SPTBN2 (spectrin beta, non-erythrocytic 2): involved in, IEA
- ABL1 (ABL proto-oncogene 1, non-receptor tyrosine kinase): involved in, IEA
- GAP43 (growth associated protein 43): involved in, IEA

Further genes annotated to more specific terms (16):
LRRC4B, LRFN1, IL1RAP, GRID2, LRRTM2, CASKIN1, IQSEC2, LATS1, PTK2B, PRICKLE2, ABI3, PTPRS, CRIPT, PRICKLE1, CBLN1, LRFN4

GO term: regulation of postsynaptic specialization assembly
Any process that modulates the frequency, rate or extent of postsynaptic specialization assembly, the aggregation, arrangement and bonding together of a set of components to form a postsynaptic specialization.
Identifier: GO:0099150
Parent terms: is a regulation of organelle assembly
Regulates: regulates postsynaptic specialization assembly
Child terms with annotated genes: regulation of postsynaptic density assembly (16)
